GAD Gene-Disease Associations
Organism: Homo sapiens
Source: Harmonizome
Gene-disease associations curated from genetic association studies

IL10, IL1B, IL6, TNF (asthma; lipids; c-reactive protein; obesity; glucose; leptin; atopy; disease cluster belonging to disease group immune (Genetic Association Database))
HFE (apoplexy; brain ischemia; carotid artery diseases; hemochromatosis; stroke; disease cluster belonging to disease group cardiovascular (Genetic Association Database))
AR (breast neoplasms; carcinoma, ductal, breast; fibroadenoma; hyperplasia; invasive ductal breast carcinoma; mammary neoplasms; disease cluster belonging to disease group cancer (Genetic Association Database))
ADH1B (alcoholism; liver diseases; disease cluster belonging to disease group chemdependency (Genetic Association Database))
RPGRIP1 (recessive cone-rod dystrophy; disease cluster belonging to disease group other (Genetic Association Database))
FTMT (myelodysplastic syndromes; parkinson disease; preleukemia; disease cluster belonging to disease group cancer (Genetic Association Database))
F5, XK (activated protein c resistance; central nervous system vascular malformations; disease cluster belonging to disease group cardiovascular (Genetic Association Database))
JAK2 (hemorrhage; myeloproliferative disorders; thrombosis; vascular diseases; disease cluster belonging to disease group cardiovascular (Genetic Association Database))
IL1B, IL1RN (rate of decline in lung function in smokers; disease cluster belonging to disease group other (Genetic Association Database))
ABCA1, APOA1, APOE, DHCR7, HMGCR (diseases in twins; obstetric labor, premature; disease cluster belonging to disease group reproduction (Genetic Association Database))
HLA-DQB1, TLR4 (autoimmune diseases; pancreatitis; recurrence; disease cluster belonging to disease group immune (Genetic Association Database))
IL23R (celiac disease; colitis, ulcerative; crohn disease; psoriasis; disease cluster belonging to disease group immune (Genetic Association Database))
TLR6 (asthma; dermatitis, atopic; chronic obstructive pulmonary disease; disease cluster belonging to disease group immune (Genetic Association Database))
MC3R (fat level and partitioning; disease cluster belonging to disease group other (Genetic Association Database))
ABCB1 (pain, postoperative; postoperative nausea and vomiting; pruritus; pruritus nos; respiratory insufficiency; disease cluster belonging to disease group neurological (Genetic Association Database))
ERCC2 (dna damage; melanoma; skin neoplasms; disease cluster belonging to disease group cancer (Genetic Association Database))
APOE, HFE, PLA2G6, TF (neurodegenerative diseases)
ABCA1, CRP, IRAK1, LIMK1, PRKCH, ROS1 (brain ischemia; cerebral hemorrhage; stroke; disease cluster belonging to disease group cardiovascular (Genetic Association Database))
OGG1 (dna damage; gastritis, atrophic; helicobacter infections; stomach neoplasms; disease cluster belonging to disease group cancer (Genetic Association Database))
IL1B, IL1RN (chronic renal failure; inflammation; kidney failure, chronic; wasting syndrome; disease cluster belonging to disease group renal (Genetic Association Database))
IL1RN (adenocarcinoma; carcinoma, squamous cell; papillomavirus infections; uterine cervical neoplasms; disease cluster belonging to disease group cancer (Genetic Association Database))
ACADM, ACADS, FADS1, LIPC (metabolite profiles; disease cluster belonging to disease group metabolic (Genetic Association Database))
ABCB1, CYP3A5, SERPINE1, SLC30A8 (diabetes mellitus; postoperative complications; disease cluster belonging to disease group unknown (Genetic Association Database))
IFNG, IL10, IL6, TNF (leukemia, acute myeloid; longevity; myelodysplasia; disease cluster belonging to disease group cancer (Genetic Association Database))
UMOD (urologic diseases)
IL1A, IL1B, IL1R1 (pulmonary fibrosis; sarcoidosis, pulmonary; disease cluster belonging to disease group cardiovascular (Genetic Association Database))
KLF11 (diabetes, type 2; beta-cell function; insulin; disease cluster belonging to disease group metabolic (Genetic Association Database))
MYH1 (adenocarcinoma; adenomatous polyposis coli; disease cluster belonging to disease group cancer (Genetic Association Database))
GRN (aphasia; dementia; motor neuron disease; neurodegenerative diseases; disease cluster belonging to disease group neurological (Genetic Association Database))
GH1, GHRHR (isolated gh deficiency (ighd); disease cluster belonging to disease group metabolic (Genetic Association Database))
